Organism: Homo sapiens
Source: GTRD 20.06 (part 2 of 3)
Method: at least one ChIP-seq meta-cluster of the factor in the promoter, -1000 to +100 bp from the transcription start site

Bound genes, continued:
ENSG00000258325, ENSG00000258384, ENSG00000258457, ENSG00000258539, ENSG00000258633, ENSG00000258653, ENSG00000258655, ENSG00000258665, ENSG00000258704, ENSG00000258728, ENSG00000258748, ENSG00000258790, ENSG00000258829, ENSG00000258881, ENSG00000258924, ENSG00000258957, ENSG00000259060, ENSG00000259132, ENSG00000259164, ENSG00000259171, ENSG00000259217, ENSG00000259251, ENSG00000259288, ENSG00000259322, ENSG00000259347,
ENSG00000259354, ENSG00000259424, ENSG00000259441, ENSG00000259467, ENSG00000259477, ENSG00000259522, ENSG00000259641, ENSG00000259699, ENSG00000259784, ENSG00000259826, ENSG00000259848, ENSG00000259867, ENSG00000259943, ENSG00000259984, ENSG00000260000, ENSG00000260057, ENSG00000260081, ENSG00000260101, ENSG00000260165, ENSG00000260173, ENSG00000260233, ENSG00000260274, ENSG00000260285, ENSG00000260404, ENSG00000260430,
ENSG00000260475, ENSG00000260479, ENSG00000260519, ENSG00000260537, ENSG00000260572, ENSG00000260608, ENSG00000260624, ENSG00000260657, ENSG00000260669, ENSG00000260678, ENSG00000260729, ENSG00000260742, ENSG00000260774, ENSG00000260778, ENSG00000260806, ENSG00000260927, ENSG00000261067, ENSG00000261265, ENSG00000261423, ENSG00000261459, ENSG00000261485, ENSG00000261514, ENSG00000261575, ENSG00000261606, ENSG00000261717,
ENSG00000261886, ENSG00000262099, ENSG00000262633, ENSG00000262660, ENSG00000262728, ENSG00000262879, ENSG00000263020, ENSG00000263293, ENSG00000263312, ENSG00000263627, ENSG00000263809, ENSG00000263884, ENSG00000263934, ENSG00000263963, ENSG00000264070, ENSG00000264148, ENSG00000264187, ENSG00000264300, ENSG00000264538, ENSG00000264545, ENSG00000264714, ENSG00000265257, ENSG00000265574, ENSG00000265888, ENSG00000266013,
ENSG00000266036, ENSG00000266865, ENSG00000266933, ENSG00000266969, ENSG00000267001, ENSG00000267002, ENSG00000267022, ENSG00000267120, ENSG00000267140, ENSG00000267144, ENSG00000267173, ENSG00000267179, ENSG00000267188, ENSG00000267191, ENSG00000267228, ENSG00000267278, ENSG00000267280, ENSG00000267299, ENSG00000267321, ENSG00000267340, ENSG00000267422, ENSG00000267426, ENSG00000267475, ENSG00000267533, ENSG00000267594,
ENSG00000267618, ENSG00000267653, ENSG00000267676, ENSG00000267699, ENSG00000267750, ENSG00000267858, ENSG00000268107, ENSG00000268133, ENSG00000268173, ENSG00000268186, ENSG00000268400, ENSG00000268744, ENSG00000268750, ENSG00000268858, ENSG00000269026, ENSG00000269038, ENSG00000269054, ENSG00000269145, ENSG00000269303, ENSG00000269307, ENSG00000269388, ENSG00000269476, ENSG00000269533, ENSG00000269590, ENSG00000269749,
ENSG00000269811, ENSG00000269859, ENSG00000269921, ENSG00000269961, ENSG00000269966, ENSG00000270024, ENSG00000270177, ENSG00000270269, ENSG00000270332, ENSG00000270344, ENSG00000270562, ENSG00000270604, ENSG00000270619, ENSG00000270673, ENSG00000270775, ENSG00000270868, ENSG00000270982, ENSG00000270997, ENSG00000271002, ENSG00000271040, ENSG00000271275, ENSG00000271380, ENSG00000271526, ENSG00000271538, ENSG00000271741,
ENSG00000271853, ENSG00000271855, ENSG00000271938, ENSG00000271949, ENSG00000271991, ENSG00000272057, ENSG00000272086, ENSG00000272104, ENSG00000272146, ENSG00000272172, ENSG00000272192, ENSG00000272205, ENSG00000272508, ENSG00000272523, ENSG00000272645, ENSG00000272657, ENSG00000272662, ENSG00000272663, ENSG00000272677, ENSG00000272721, ENSG00000272741, ENSG00000272752, ENSG00000272762, ENSG00000272772, ENSG00000272822,
ENSG00000272869, ENSG00000272888, ENSG00000272894, ENSG00000272921, ENSG00000272933, ENSG00000272969, ENSG00000272994, ENSG00000273046, ENSG00000273084, ENSG00000273129, ENSG00000273154, ENSG00000273249, ENSG00000273269, ENSG00000273270, ENSG00000273299, ENSG00000273341, ENSG00000273345, ENSG00000273432, ENSG00000273596, ENSG00000273623, ENSG00000273674, ENSG00000273701, ENSG00000274322, ENSG00000274430, ENSG00000274760,
ENSG00000274922, ENSG00000275198, ENSG00000275589, ENSG00000275613, ENSG00000275634, ENSG00000275645, ENSG00000275646, ENSG00000275839, ENSG00000275908, ENSG00000276089, ENSG00000276116, ENSG00000276141, ENSG00000276185, ENSG00000276386, ENSG00000276418, ENSG00000276609, ENSG00000276680, ENSG00000276706, ENSG00000276784, ENSG00000277108, ENSG00000277112, ENSG00000277460, ENSG00000277583, ENSG00000277602, ENSG00000277782,
ENSG00000277830, ENSG00000278013, ENSG00000278050, ENSG00000278144, ENSG00000278324, ENSG00000278863, ENSG00000278934, ENSG00000278952, ENSG00000278966, ENSG00000278982, ENSG00000278999, ENSG00000279040, ENSG00000279056, ENSG00000279069, ENSG00000279123, ENSG00000279140, ENSG00000279166, ENSG00000279221, ENSG00000279257, ENSG00000279329, ENSG00000279378, ENSG00000279394, ENSG00000279407, ENSG00000279446, ENSG00000279539,
ENSG00000279613, ENSG00000279629, ENSG00000279660, ENSG00000279663, ENSG00000279673, ENSG00000279689, ENSG00000279692, ENSG00000279711, ENSG00000279742, ENSG00000279752, ENSG00000279781, ENSG00000279799, ENSG00000279809, ENSG00000279840, ENSG00000279865, ENSG00000279879, ENSG00000279885, ENSG00000279901, ENSG00000279939, ENSG00000279971, ENSG00000280046, ENSG00000280138, ENSG00000280140, ENSG00000280151, ENSG00000280161,
ENSG00000280229, ENSG00000280232, ENSG00000280277, ENSG00000280303, ENSG00000280331, ENSG00000280365, ENSG00000280388, ENSG00000280426, ENSG00000280440, ENSG00000280671, ENSG00000280734, ENSG00000280904, ENSG00000280959, ENSG00000281472, ENSG00000281501, ENSG00000281676, ENSG00000282278, ENSG00000282682, ENSG00000282827, ENSG00000282836, ENSG00000282960, ENSG00000283000, ENSG00000283138, ENSG00000283189, ENSG00000283208,
ENSG00000283234, ENSG00000283246, ENSG00000283352, ENSG00000283366, ENSG00000283485, ENSG00000283515, ENSG00000283563, ENSG00000283590, ENSG00000283635, ENTPD1-AS1, ENTPD3-AS1, ENTPD5, ENTPD6, ENTREP1, ENTREP2, ENY2, EOGT, EOLA1, EOLA1-DT, EOLA2, EOLA2-DT, EP400, EP400P1, EPB41L2, EPB41L4A,
EPB41L4B, EPC1, EPCIP-AS1, EPDR1, EPG5, EPHA5, EPHA5-AS1, EPHB6, EPHX2, EPIC1, EPM2A, EPM2AIP1, EPN1, EPN2, EPN3, EPOR, EPRS1, EPS15, EPS8, ERAL1, ERBIN, ERC1, ERCC1, ERCC5, ERCC6,
ERCC6L2, ERCC6L2-AS1, ERCC8, ERG28, ERGIC1, ERGIC2, ERH, ERI1, ERI2, ERICH5, ERLEC1, ERLIN1, ERLIN2, ERMAP, ERMARD, ERO1A, ERP27, ERP29, ERP44, ERRFI1, ERVK3-1, ESCO1, ESCO2, ESF1, ESPN,
ESR1, ESRP1, ESRP2, ESRRA, ESS2, ESYT1, ETFA, ETFBKMT, ETFDH, ETFRF1, ETNK1, ETNK1-DT, ETS1, ETS2, ETV3, ETV6, EVA1B, EVA1C, EWSAT1, EXD1, EXD2, EXD3, EXO5, EXOC5, EXOC7,
EXOC8, EXOSC1, EXOSC2, EXOSC3, EXOSC4, EXOSC5, EXOSC6, EXOSC7, EXOSC8, EXOSC9, EXPH5, EXT1, EXTL2, EYA1, EYA2, EYA3, EYS, EZH2, EZR, F12, F2R, F5, F8, FA2H, FAAH,
FAAH2, FAAP100, FABP5, FABP5P3, FADD, FADS1, FAF1, FAHD1, FAIM, FALEC, FAM107B, FAM110B, FAM114A1, FAM117A, FAM117B, FAM120B, FAM124A, FAM131B-AS2, FAM133B, FAM135B, FAM13A, FAM13C, FAM149A, FAM149B1, FAM149DP,
FAM161B, FAM162A, FAM168A, FAM171A2, FAM174B, FAM184A, FAM185A, FAM187A, FAM216A, FAM217B, FAM219B, FAM220A, FAM222B, FAM227B, FAM228B, FAM229B, FAM32A, FAM3B, FAM3C, FAM43A, FAM47E, FAM47E-STBD1, FAM76B, FAM81B, FAM89B,
FAN1, FANCB, FANCD2, FANCL, FANCM, FANK1, FARP1, FARP2, FARS2-AS1, FAS, FASTK, FASTKD1, FASTKD2, FASTKD3, FASTKD4, FASTKD5, FAT1, FAT3, FAU, FAXC, FBRS, FBXL19, FBXL20, FBXL5, FBXL7,
FBXL9P, FBXO15, FBXO16, FBXO2, FBXO22, FBXO25, FBXO31, FBXO32, FBXO33, FBXO38, FBXO4, FBXO42, FBXO45, FBXO46, FBXO48, FBXO7, FBXO8, FBXO9, FBXW11, FBXW2, FBXW7, FBXW9, FCF1, FCHO2, FCHSD2,
FDFT1, FDPS, FDXACB1, FEM1A, FEM1B, FERMT1, FERMT2, FERMT3, FERRY3, FEV, FEZ2, FEZF1, FEZF1-AS1, FFAR2, FGD4, FGF12, FGF13, FGF7, FGF9, FGFR1, FGFR1OP2, FGFR2, FGL2, FH, FHIP2A,
FHL1P1, FIBP, FIGNL1, FIP1L1, FIRRM, FITM2, FIZ1, FKBP14, FKBP15, FKBP1A, FKBP2, FKBP3, FKBP8, FKBPL, FKTN, FKTN-AS1, FLCN, FLJ13224, FLJ38576, FLNA, FLNC-AS1, FLOT2, FLT3, FLT4, FMC1,
FMC1-LUC7L2, FMN1, FMNL1-AS1, FMO5, FN3K, FNBP1, FNBP1L, FNDC3A, FNDC3B, FNTA, FNTB, FO704657.1, FOCAD, FOCAD-AS1, FOLH1, FOLH1B, FOSB, FOSL2, FOXA1, FOXA3, FOXD2-AS1, FOXG1, FOXJ2, FOXJ3, FOXK1,
FOXK2, FOXL2NB, FOXN2, FOXN3, FOXN3-AS1, FOXO3, FOXO4, FOXP1, FOXRED2, FPR1, FRA10AC1, FRAS1, FREM1, FRG1, FRG1-DT, FRG1BP, FRG1HP, FRMD3, FRMD4B, FRMD8, FRMPD2, FRRS1, FRS2, FRY, FSAF1,
FSD1L, FSHB, FSIP1, FSTL4, FTO, FTSJ1, FUBP1, FUNDC2, FURIN, FUT8, FUZ, FXN, FXR1, FYN, FZD1, FZD10, FZD10-AS1, FZD6, FZD8, FZR1, G2E3, G2E3-AS1, G3BP2, G6PC3, GAA,
GABARAP, GABBR2, GABPA, GABPB1, GABRA2, GABRB3, GABRG2, GADD45A, GAK, GALC, GALE, GALK2, GALNT1, GALNT11, GALNT12, GALNT17, GALNT2, GALNT3, GALNT4, GALNT7, GALT, GAMT, GAN, GANAB, GAPVD1,
GAR1, GAR1-DT, GARIN5A, GARS1, GART, GAS1, GAS1RR, GAS2, GAS2L1, GAS2L3, GAS5, GASK1A, GASK1B, GASK1B-AS1, GATA2, GATAD1, GATB, GATC, GATD1, GATD1-DT, GATM, GBA1, GCA, GCAWKR, GCC2,
GCDH, GCHFR, GCK, GCLC, GCLM, GCN1, GDAP1, GDF9, GDI2P2, GDNF, GEMIN2, GEMIN4, GEMIN5, GEMIN6, GEMIN7, GEMIN8, GET1, GET4, GFI1B, GFM1, GFM2, GFOD2, GFPT1, GFUS, GGA1,
GGACT, GGCTP1, GGCX, GGH, GGN, GGNBP2, GGPS1, GGTA1, GHDC, GHET1, GHITM, GHR, GHRHR, GID4, GID8, GIN1, GINS1, GINS3, GIPC2, GIT1, GIT2, GK5, GLB1L2, GLE1, GLI1,
GLI2, GLI3, GLI4, GLIPR1L2, GLIS3, GLOD4, GLP2R, GLRX2, GLRX5, GLS, GLS2, GLT8D2, GLTC1, GLUD1P2, GLUD1P3, GLYATL1-AS1, GLYR1, GMCL1, GMEB1, GMEB2, GMFB, GMNC, GMPPB, GNA14, GNAI1,
GNAI3, GNAL, GNAQ, GNAS, GNB1, GNB1-DT, GNB1L, GNB2, GNB4, GNE, GNG12-AS1, GNG4, GNL3, GNMT, GNPAT, GNPDA1, GNPDA2, GNPNAT1, GNPTAB, GNPTG, GNRHR2, GOLGA1, GOLGA2, GOLGA3, GOLGA4,
GOLGA4-AS1, GOLGA7, GOLGA8A, GOLGB1, GOLPH3, GON4L, GORAB, GORAB-AS1, GORASP2, GOSR1, GOSR2, GOT2, GP2, GPAA1, GPALPP1, GPAM, GPANK1, GPAT3, GPATCH11, GPATCH8, GPBP1L1, GPC4, GPC6, GPCPD1, GPER1,
GPHN, GPI, GPKOW, GPLD1, GPM6A, GPN3, GPR107, GPR137, GPR156, GPR157, GPR158, GPR160, GPR37, GPRC5C, GPRC5D-AS1, GPRIN1, GPX1, GPX5, GRAMD1A, GRAMD1C, GRAMD2B, GRB2, GREB1, GREB1L, GREB1L-DT,
GRHL1, GRHL2, GRHL2-DT, GRIK3, GRIN2B, GRK2, GRK6, GRM7, GRPEL2, GRSF1, GRWD1, GSAP, GSG1L, GSK3A, GSK3B, GSK3B-DT, GSPT1, GSTA4, GSTCD, GSTK1, GSTO1, GSTP1, GSTZ1, GTF2A1, GTF2A1-AS1,
GTF2B, GTF2E1, GTF2F2, GTF2H2C, GTF2H3, GTF2H4, GTF2H5, GTF2I, GTF2IP12, GTF2IP4, GTF2IRD1P1, GTF3A, GTF3C1, GTF3C2, GTF3C2-AS2, GTF3C3, GTF3C5, GTPBP2, GTPBP3, GTPBP8, GUCD1, GUCY1A1, GUCY1A2, GUCY1B2, GUF1,
GULP1, GUSB, GUSBP1, GUSBP2, GVQW3, GXYLT1, GYG1, GYS1, GZF1, H1-4, H2AC11, H2AC13, H2AC15, H2AC17, H2AC6, H2AC7, H2AJ, H2AX, H2BC11, H2BC13, H2BC15, H2BC17, H2BC18, H2BC4, H2BC7,
H3-3B, H3C11, H3C12, H3C9P, H4C11, H4C16, H4C2, H4C3, H4C5, H4C8, HABP2, HACD2, HACD3, HADH, HADHA, HADHB, HAGH, HAO1, HARBI1, HASPIN, HAUS2, HAUS8, HAX1, HBEGF, HBG2,
HBP1, HBS1L, HCFC2, HCG15, HCG18, HDAC1, HDAC2, HDAC4, HDAC4-AS1, HDAC5, HDAC6, HDAC7, HDDC3, HDGF, HDGFL3, HDHD2, HDHD5, HDHD5-AS1, HDLBP, HEATR1, HEATR5A, HEATR5A-DT, HEATR5B, HEBP2, HECTD1,
HECTD3, HECW2-AS1, HEG1, HEIH, HELB, HELQ, HELZ, HEMK1, HEMK2, HEPACAM2, HERC1, HERC2P2, HERC3, HERC4, HERC5, HERC6, HES1, HEXA, HEXA-AS1, HEXD, HEXIM1, HEXIM2, HEY1, HEY2, HEY2-AS1,
HGS, HIBADH, HIF1A-AS3, HIGD2A, HIKESHI, HINT1, HINT3, HIP1, HIPK1, HIPK1-AS1, HIPK2, HIPK3, HIRA, HIRIP3, HISLA, HIST1H3B, HIVEP2, HJV, HK1, HLA-DMA, HLCS, HLCS-AS1, HLTF, HLX, HLX-AS1,
HM13, HMBOX1, HMG20A, HMGA1, HMGA2, HMGB1, HMGB2, HMGB3P22, HMGCL, HMGN1, HMGN4, HMGXB3, HMGXB4, HMMR, HNF4G, HNRNPA0, HNRNPA1, HNRNPA2B1, HNRNPD, HNRNPDL, HNRNPF, HNRNPH1, HNRNPH3, HNRNPK, HNRNPL,
HNRNPLL, HNRNPM, HNRNPR, HNRNPUL1, HOMER2, HOMER3, HOOK2, HOPX, HOXA-AS3, HOXA10, HOXA10-AS, HOXA11-AS, HOXA13, HOXA6, HOXA7, HOXA9, HOXB13, HOXB8, HOXC4, HOXC6, HOXD8, HP1BP3, HPF1, HPGD, HPN,
HPS4, HPS6, HRCT1, HRH1, HROB, HS3ST1, HSD11B1L, HSD17B11, HSD17B4, HSD17B6, HSD3B1, HSDL1, HSDL2, HSF1, HSF2BP, HSP90AB1, HSP90B1, HSPA12A, HSPA13, HSPA14, HSPA1A, HSPA1B, HSPA1L, HSPA6, HSPA8P3,
HSPD1, HSPE1, HSPE1-MOB4, HSPG2, HTATSF1, HTD2, HTR3B, HTRA2, HTRA4, HTT, HTT-AS, HUNK, HUS1, HYAL2, HYCC2, ICA1, ICA1L, ICE1, ICE2, ICMT, ICMT-DT, ID4, IDE, IDH1, IDH3B,
IER2, IER3IP1, IFI44L, IFNAR1, IFRD1, IFRD2, IFT140, IFT172, IFT20, IFT22, IFT43, IFT46, IFT52, IFT56, IFT57, IFT70A, IFT74, IFT74-AS1, IFT80, IFT88, IFTAP, IGF1R, IGF2BP3, IGFBP3, IGFLR1,
IGHMBP2, IGHV3-22, IGHVIII-47-1, IGSF9, IGSF9B, IK, IKBKB, IKZF2, IKZF4, IL10RB, IL12A-AS1, IL15, IL17RB, IL18R1, IL4I1, IL5, IL6, IL7, ILF2, ILF3, ILF3-DT, ILK, ILRUN, ILRUN-AS1, IMMP1L,
IMMP2L, IMMT, IMPA1, IMPACT, IMPDH1, IMPG1, ING1, ING3, ING4, ING5, INHBA, INIP, INO80, INO80B, INO80B-WBP1, INO80C, INO80E, INPP5B, INPP5E, INPP5F, INPP5K, INPPL1, INSM1, INSR, INSYN2B,
INTS1, INTS10, INTS12, INTS13, INTS14, INTS15, INTS3, INTS4, INTS5, INTS8, INTS9, INVS, IPMK, IPO11, IPO13, IPO4, IPO5, IPO8, IPO9, IPO9-AS1, IQANK1, IQCC, IQCE, IQCH, IQCH-AS1,
IQGAP3, IQSEC1, IRAK1, IRAK1BP1, IREB2, IRF2, IRF2-DT, IRF2BP1, IRF2BP2, IRF2BPL, IRF3, IRF5, IRGQ, IRS2, IRX4, ISCU, ISG20, ISLR2, ISOC1, ISX, ISY1, ISY1-RAB43, ITCH, ITFG1, ITFG2-AS1,
ITGA1, ITGA3, ITGA7, ITGA9, ITGAE, ITGAV, ITGB1, ITGB1-DT, ITGB1BP1, ITGB2, ITGB3BP, ITGB5, ITGB8, ITM2B, ITM2C, ITPK1, ITPKB, ITPKB-IT1, ITPRID1, ITPRID2, ITSN1, IVD, IWS1, IZUMO4, JADE1,
JADE2, JAG1, JAGN1, JAK2, JKAMP, JMJD1C, JMJD6, JMY, JOSD2, JPX, JRK, JTB, JTB-DT, JUN, JUND, KANSL1, KANSL1-AS1, KANSL3, KAT14, KAT2B, KAT5, KAT6A, KAT7, KATNA1, KATNIP,
KAZALD1, KAZALD1-DT, KBTBD11-OT1, KBTBD3, KBTBD4, KBTBD6, KBTBD6-DT, KBTBD7, KBTBD8, KCMF1, KCNA2, KCNC3, KCND2, KCNIP2, KCNIP2-AS1, KCNJ16, KCNJ4, KCNJ5-AS1, KCNK1, KCNK4-CATSPERZ, KCNMB2, KCNN2, KCNQ3, KCNS3, KCTD10,
KCTD11, KCTD15, KCTD16, KCTD18, KCTD20, KCTD21-AS1, KCTD3, KCTD5, KCTD6, KDELR1, KDELR2, KDF1, KDM1A, KDM2A, KDM2B, KDM3A, KDM3B, KDM4B, KDM4C, KDM4D, KDM5A, KDM5B, KDM5D, KDM8, KDSR,
KIAA0232, KIAA0319, KIAA0408, KIAA0586, KIAA1143, KIAA1191, KIAA1217, KIAA1328, KIAA1549, KIAA1586, KIAA1958, KIAA2013, KIF11, KIF15, KIF16B, KIF20A, KIF21A, KIF22, KIF26A, KIF2A, KIF2C, KIF3A, KIF3B, KIF4A, KIF5B,
KIF5C, KIF9, KIFAP3, KIFBP, KIFC1, KIFC2, KITLG, KIZ, KLB, KLC1, KLC2, KLC4, KLF17P2, KLF3, KLF4, KLF5, KLHDC10, KLHDC2, KLHDC4, KLHDC7A, KLHL11, KLHL17, KLHL18, KLHL2, KLHL20,
KLHL22, KLHL27, KLHL35, KLHL5, KLHL7, KLHL8, KLK2, KLKB1, KLLN, KLRC2, KLRG1, KLRK1, KMT2A, KMT2C, KMT2E, KMT5A, KMT5B, KNTC1, KPNA1, KPNA5, KPNA6, KPNB1, KPNB1-DT, KRABD4, KRAS,
KRCC1, KREMEN1, KRR1, KRT18, KRT19, KRT2, KRT4, KRT79, KRT8, KRT80, KRTAP3-1, KRTCAP2, KSR1, KSR2, KXD1, L3HYPDH, L3MBTL2, LACC1, LACTB, LACTB2, LACTB2-AS1, LAD1, LAMA3, LAMA4, LAMB2,
LAMTOR1, LAMTOR2, LAMTOR5, LAMTOR5-AS1, LANCL2, LARGE2, LARP1, LARP1B, LARP4, LARP4B, LARP7, LARS2, LAS1L, LAT2, LATS2, LBHD1, LBR, LCA5L, LCEP4, LDB1, LDHA, LDHB, LDLRAD4, LEF1-AS1, LEMD1,
LEMD2, LEMD3, LENG8, LENG8-AS1, LENG9, LEO1, LETM1, LETM2, LFNG, LGALS8, LGI1, LHFPL3, LHX1, LHX2, LHX4, LIAS, LIAT1, LIFR, LIFR-AS1, LIG1, LIG3, LIG4, LIMA1, LIMCH1, LIMD1,
LIMS1-AS1, LIN28B-AS1, LIN37, LIN7A, LIN9, LINC00160, LINC00161, LINC00240, LINC00261, LINC00467, LINC00474, LINC00486, LINC00536, LINC00662, LINC00680, LINC00870, LINC00877, LINC00881, LINC00886, LINC00898, LINC00910, LINC00940, LINC00957, LINC01012, LINC01031,
LINC01089, LINC01116, LINC01128, LINC01132, LINC01134, LINC01168, LINC01252, LINC01275, LINC01293, LINC01354, LINC01409, LINC01411, LINC01431, LINC01435, LINC01482, LINC01484, LINC01497, LINC01547, LINC01549, LINC01592, LINC01607, LINC01623, LINC01664, LINC01686, LINC01730,
LINC01777, LINC01902, LINC01962, LINC01978, LINC02024, LINC02029, LINC02052, LINC02055, LINC02205, LINC02253, LINC02288, LINC02292, LINC02293, LINC02299, LINC02343, LINC02408, LINC02418, LINC02432, LINC02453, LINC02482, LINC02518, LINC02593, LINC02609, LINC02611, LINC02615,
LINC02652, LINC02724, LINC02731, LINC02752, LINC02756, LINC02831, LINC02841, LINC02844, LINC02845, LINC02846, LINC02889, LINC02901, LINC02941, LINC02950, LINC02965, LINC02980, LINC02985, LINC02987, LINC03007, LINC03009, LINC03011, LINC03014, LINC03015, LINC03051, LINC03052,
LINC03064, LINC03100, LINC03107, LINC03122, LINC03143, LINC03146, LINS1, LIPT2, LIPT2-AS1, LIX1L-AS1, LLGL2, LLPH, LLPH-DT, LMAN2, LMAN2L, LMBR1, LMBRD1, LMBRD2, LMCD1, LMF1, LMF2, LMNA, LMNB1, LMNB1-DT, LMNB2,
LMNTD1, LMO4, LMO7, LMO7-AS1, LNC-LBCS, LNCMB1, LNCOC1, LNCTAM34A, LNP1, LNPEP, LNPK, LOC100129607, LOC100130612, LOC100287290, LOC100288637, LOC100289230, LOC100421347, LOC100421622, LOC100505985, LOC100507053, LOC100507250, LOC100996437, LOC101926907, LOC101927143, LOC101927259,
LOC101928008, LOC101928053, LOC101929609, LOC102546299, LOC102723878, LOC102724023, LOC102724768, LOC105369147, LOC105369167, LOC105369728, LOC105369885, LOC105370103, LOC105370777, LOC105370947, LOC105371062, LOC105371430, LOC105371757, LOC105372295, LOC105372480, LOC105372703, LOC105372705, LOC105372710, LOC105374041, LOC105374088, LOC105375050,
LOC105375341, LOC105375992, LOC105376060, LOC105377329, LOC112268032, LOC112268136, LOC124900193, LOC124900275, LOC124900291, LOC124900361, LOC124900472, LOC124900476, LOC124900563, LOC124900886, LOC124901051, LOC124901405, LOC124901582, LOC124902439, LOC124902453, LOC124902629, LOC124902769, LOC124903372, LOC124903629, LOC124903931, LOC124903956,
LOC124904151, LOC124904154, LOC124904242, LOC124904890, LOC124905166, LOC124906209, LOC124906345, LOC124907725, LOC124909376, LOC127814295, LOC644169, LOC646012, LOC93463, LONP2, LOX, LOXL1-AS1, LPAR6, LPCAT3, LPGAT1, LPGAT1-AS1, LPIN1, LPIN3, LPP, LPXN, LRATD2,
LRBA-AS1, LRCH1, LRCH3, LRFN4, LRIF1, LRIG1, LRIG2, LRIG3, LRIG3-DT, LRP11, LRP12, LRP2BP, LRP3, LRP6, LRPAP1, LRPPRC, LRRC1, LRRC14, LRRC23, LRRC26, LRRC27, LRRC31, LRRC36, LRRC37A11P, LRRC37A3,
LRRC37A5P, LRRC37A6P, LRRC37B, LRRC40, LRRC41, LRRC46, LRRC47, LRRC49, LRRC51, LRRC57, LRRC58, LRRC59, LRRC61, LRRC8C, LRRC8C-DT, LRRC8D, LRRC9, LRRIQ1, LRRK1, LRRN2, LRRTM3, LRWD1, LSG1, LSM11, LSM12,
LSM14A, LSM14B, LSM2, LSM4, LSM5, LSM6, LSM7, LSM8, LSR, LSS, LTA4H, LTAP1, LTBP3, LTBR, LTF, LTN1, LTO1, LUC7L2, LUC7L3, LUM, LUZP1, LUZP2, LYL1, LYN, LYPD5,
LYPLA1, LYRM1, LYRM2, LYSMD1, LZIC, LZTR1, MAB21L3, MACF1, MACIR, MACO1, MACROD1, MACROD2, MACROH2A1, MAD1L1, MAD2L1, MAD2L1BP, MADCAM1, MAEA, MAF1, MAFG, MAGI1, MAGOHB, MAIP1, MAJIN, MALAT1,
MALL, MAMDC2-AS1, MAML3, MAMLD1, MAN1B1, MAN1B1-DT, MAN1C1, MAN2A2, MAN2C1, MANSC1, MAP1LC3B, MAP2, MAP2K2, MAP2K5, MAP2K5-DT, MAP2K6, MAP3K11, MAP3K12, MAP3K13, MAP3K14, MAP3K4, MAP3K5, MAP3K6, MAP3K7, MAP4K1,
MAP4K2, MAP4K3, MAP4K3-DT, MAP4K5, MAP7-AS1, MAP7D1, MAP9, MAPDA, MAPK14, MAPK1IP1L, MAPK6, MAPK6-DT, MAPK7, MAPKAPK5, MAPKAPK5-AS1, MAPT, MARCHF10-AS1, MARCHF3, MARCHF4, MARCKS, MARF1, MARK2, MARK3, MARK4, MARS1,
MARVELD2, MAST4, MASTL, MATN2, MATR3, MAX, MAZ, MB, MBD1, MBD2, MBD3, MBD5, MBNL1, MBOAT1, MBP, MBTD1, MBTPS2, MCAT, MCCC1, MCEE, MCL1, MCM3AP, MCM3AP-AS1, MCM4, MCM6,
MCM7, MCM8-AS1, MCM9, MCMBP, MCMDC2, MCOLN1, MCRIP2, MCTP1, MCTP2, MCTS1, MCTS2, MDC1, MDH1, MDH1B, MDH2, MDM2, MDN1, MDP1, MDS2, MEAF6, MED11, MED12L, MED13L, MED14, MED15,
MED17, MED18, MED20, MED22, MED23, MED24, MED25, MED26, MED27, MED28, MED28-DT, MED30, MED31, MED4, MED6, MED9, MEF2A, MEIS1, MELTF, MEMO1, MEN1, MEPCE, MERTK, MESP1, MEST,
METAP2, Metazoa_SRP, METTL1, METTL14-DT, METTL15, METTL16, METTL18, METTL21A, METTL22, METTL23, METTL25, METTL26, METTL2B, METTL3, METTL5, METTL8, MEX3A, MFAP1, MFF, MFF-DT, MFN2, MFSD1, MFSD11, MFSD6, MFSD8,
MGA, MGAT1, MGAT4B, MGAT4C, MGAT5, MGAT5B, MGLL, MGME1, MGP, MGRN1, MGST2, MGST3, MHENCR, MIA2, MIA2-AS1, MIA3, MIB2, MICAL1, MICAL2, MICALL1, MICOS13, MID1IP1, MIDEAS, MIEF1, MIER2,
MIER3, MIGA1, MILIP, MIMS1, MIMS2, MINCR, MINDY1, MINK1, MIOS, MIPEP, MIPEPP3, MIPOL1, MIR1207, MIR1273C, MIR1284, MIR1302-3, MIR1302-4, MIR137HG, MIR1538, MIR203A, MIR210, MIR210HG, MIR2113HG, MIR22HG, MIR3131,
MIR3173, MIR3188, MIR3190, MIR34AHG, MIR3613, MIR3621, MIR3650, MIR3678, MIR375, MIR3912, MIR3928, MIR3934, MIR3973, MIR4251, MIR4256, MIR4258, MIR4259, MIR4279, MIR4446, MIR4453HG, MIR4455, MIR4470, MIR4477A, MIR4505, MIR4512,
MIR4515, MIR4638, MIR4727, MIR4733, MIR4734, MIR4754, MIR4757, MIR4787, MIR4795, MIR4799, MIR490, MIR5009, MIR5091, MIR5188, MIR548AX, MIR548X2, MIR5708, MIR574, MIR5787, MIR6070, MIR6089, MIR615, MIR6828, MIR6853, MIR7155,
MIR7851, MIR8074, MIR9-3HG, MIR99AHG, MIRLET7I, MIS12, MIS18A, MIS18BP1, MISFA, MITD1, MITF, MIX23, MKKS, MKLN1, MKLN1-AS, MKNK1, MKNK2, MKRN2, MKS1, MLH1, MLLT1, MLLT10, MLLT3, MLXIP, MMACHC,
MMP10, MMP24OS, MMP26, MMS22L, MMUT, MNAT1, MNT, MNX1, MOB1B, MOB3A, MOB4, MOCS2, MOCS2-DT, MOGAT2, MOK, MON2, MORC3, MORF4L1, MORN1, MOSPD2, MPDZ, MPHOSPH10, MPI, MPIG6B, MPLKIP,
MPP1, MPP4, MPP7, MPPE1, MPRIP, MPV17, MPZL3, MRFAP1, MRFAP1L1, MRFAP1L2, MRM1, MRM3, MRNIP, MRNIP-DT, MRO, MROH9, MRPL1, MRPL10, MRPL11, MRPL12, MRPL13, MRPL14, MRPL15, MRPL16, MRPL17,
MRPL18, MRPL19, MRPL2, MRPL20, MRPL20-AS1, MRPL21, MRPL22, MRPL24, MRPL3, MRPL30, MRPL32, MRPL34, MRPL35, MRPL36, MRPL38, MRPL39, MRPL4, MRPL40, MRPL44, MRPL45, MRPL46, MRPL48, MRPL49, MRPL50, MRPL52,
MRPL53, MRPL54, MRPL57, MRPL58, MRPL9, MRPS10, MRPS11, MRPS14, MRPS16, MRPS17, MRPS18A, MRPS18B, MRPS18C, MRPS2, MRPS22, MRPS23, MRPS25, MRPS26, MRPS31, MRPS31P5, MRPS33, MRPS35, MRPS6, MRRF, MRS2,
MRTO4, MS4A12, MS4A18, MS4A6E, MSANTD3, MSI2, MSL1, MSL2, MSL3P1, MSRB3, MST1, MSX1, MT-CYB, MT-ND1, MT-ND3, MT-ND4, MT-ND4L, MT-ND5, MT-ND6, MT-RNR1, MT-TA, MT-TC, MT-TE, MT-TF, MT-TG,
MT-TH, MT-TL1, MT-TL2, MT-TN, MT-TP, MT-TR, MT-TS2, MT-TT, MT-TY, MT1E, MTA3, MTAP, MTARC1, MTARC2, MTBP, MTCL2, MTCO3P12, MTDH, MTERF1, MTERF4, MTF2, MTG2, MTHFD1L, MTIF2, MTIF3,
MTLN, MTMR10, MTMR11, MTMR12, MTMR2, MTMR3, MTMR9, MTND5P11, MTOR, MTPAP, MTPN, MTR, MTRES1, MTREX, MTRF1L, MTRR, MTSS1, MTSS2, MTTP, MTURN, MTUS1, MTUS2, MUC12, MUS81, MVB12A,
MXI1, MYADM, MYB, MYBL1, MYBPC1, MYC, MYCBP, MYCBP2, MYL12A, MYL5, MYL6B, MYLK, MYNN, MYO18A, MYO1B, MYO1C, MYO1D, MYO5A, MYO5B, MYO5C, MYO9A, MYO9B, MYPOP, MYRIP, MYT1,
MZF1, MZT2A, MZT2B, N4BP1, N4BP2, N4BP2L2, N4BP3, NAA15, NAA16, NAA20, NAA30, NAA35, NAA38, NAA40, NAA50, NAA50P2, NAA60, NAALAD2, NAALADL2, NACA4P, NACC2, NADK, NADK2, NADSYN1, NAF1,
NAGK, NAGPA, NAMPT, NAMPT-AS1, NANP, NAP1L1, NAP1L2, NAP1L4, NAPB, NAPEPLD, NAPG, NARS1, NAT10, NAV2, NAV2-AS3, NAV3, NAXD, NBAS, NBEA, NBEAL2, NBN, NBPF1, NBPF11, NBPF19, NBPF26,
NBPF3, NBR1, NCAM1, NCAM1-AS2, NCAM2, NCAPD3, NCAPG2, NCAPH, NCAPH2, NCBP2, NCBP2AS2, NCBP3, NCKIPSD, NCLN, NCOA1, NCOA2, NCOA3, NCOA4, NCOA5, NCOA7, NCOR1, NCOR2, NCSTN, NDC1, NDE1,
NDFIP1, NDFIP2, NDFIP2-AS1, NDOR1, NDRG1, NDST4, NDUFA10, NDUFA12, NDUFA2, NDUFA3, NDUFA5, NDUFA7, NDUFA9, NDUFAB1, NDUFAF1, NDUFAF2, NDUFAF3, NDUFAF4, NDUFAF5, NDUFAF6, NDUFB10, NDUFB2, NDUFB2-AS1, NDUFB3, NDUFB4,
NDUFB6, NDUFB7, NDUFB8, NDUFB9, NDUFC1, NDUFC2, NDUFC2-KCTD14, NDUFS1, NDUFS2, NDUFS3, NDUFS4, NDUFS5, NDUFS7, NDUFS8, NDUFV1, NDUFV1-DT, NDUFV2, NDUFV3, NEAT1, NEBL, NECAP1, NECAP2, NECTIN1, NEDD1, NEDD4L,
NEDD9, NEIL1, NEK2, NEK2-DT, NEK3, NEK4, NEK8, NEK9, NELFA, NELFB, NELFCD, NELFE, NEMF, NEO1, NEPRO-AS1, NEU1, NEURL4, NF1, NF2, NFAT5, NFATC2, NFATC4, NFE2L2, NFIA, NFIB,
NFIL3, NFKB1, NFKB2, NFKBIA, NFKBIB, NFKBID, NFKBIE, NFKBIZ, NFU1, NFX1, NFXL1, NFYB, NFYC, NGDN, NGLY1, NHEJ1, NHLRC2, NHP2, NICN1, NIF3L1, NIFK, NIFK-AS1, NIN, NIPA1, NIPA2,
NIPAL2, NIPBL, NIPSNAP1, NIPSNAP2, NKAIN4, NKAPD1, NKAPP1, NKILA, NKIRAS1, NKIRAS2, NKX2-8, NKX6-1, NLE1, NLGN1, NMD3, NME1, NME1-NME2, NME2, NME2P2, NME5, NME6, NME7, NMNAT1, NMT1, NMT2,
NNMT, NNT, NOA1, NOAZFP, NOB1, NOBOX, NOC2L, NOC3L, NOC4L, NOCT, NOD1, NOL10, NOL11, NOL12, NOL6, NOL8, NOL9, NOLC1, NOM1, NONO, NOP10, NOP16, NOP53, NOP56, NORAD,
NOSIP, NOTUM, NOXA1, NPAS2, NPAT, NPEPPS, NPLOC4, NPM1, NPNT, NPRL2, NPRL3, NPTN, NPTX1, NR1D1, NR1D2, NR1H2, NR1H4, NR2C1, NR2C2, NR2F1, NR2F2, NR2F6, NR3C1, NR4A2, NR6A1,
NRBP1, NRDC, NRDE2, NREP, NRIP1, NRIP3-DT, NRP1, NRXN1, NRXN2, NSA2, NSD1, NSD3, NSFL1C, NSG1, NSG2, NSL1, NSMCE2, NSMCE3, NSRP1, NSUN4, NSUN5, NSUN6, NT5C, NT5DC2, NT5M,
NTHL1, NTM, NTM-AS3, NTN4, NTRK2, NUB1, NUBPL, NUCKS1, NUDCD1, NUDCD2, NUDCD3, NUDT22, NUDT3, NUDT4, NUDT5, NUDT6, NUDT8, NUDT9, NUF2, NUFIP1, NUFIP2, NUMA1, NUP107, NUP133, NUP153,
NUP155, NUP205, NUP210L, NUP214, NUP42, NUP43, NUP50, NUP50-DT, NUP54, NUP58, NUP62, NUP85, NUP88, NUP93, NUP93-DT, NUPR1, NUS1, NUTF2, NUTM1, NUTM2B-AS1, NVL, NWD1, NXNL2, NXPH3, NXT1,
OAS1, OAS3, OAZ2, OAZ3, OBI1, OCLN, ODAM, OFD1, OGA, OGDH, OGFOD2, OGFOD3, OGN, OGT, OIP5-AS1, OLFM1, OLIG1, OLMALINC, OPA1, OR2H1, OR2I1, OR2J3, OR4K12P, OR51C4P, OR7E47P,
ORC4, ORC5, ORMDL1, ORMDL3, OSBP2, OSBPL10, OSBPL1A, OSBPL3, OSBPL5, OSBPL8, OSCAR, OSCP1, OSER1, OSER1-DT, OSGEP, OSGEPL1, OSMR, OSR2, OSTM1, OTOR, OTUB1, OTUB2, OTUD3, OTUD6B, OTUD6B-AS1,
OTUD7B, OTULIN, OTULIN-DT, OTULINL, OTX1, OVGP1, OVOL1, OVOL1-AS1, OVOL2, OVOS2P, OXCT1, OXNAD1, OXR1, OXSM, OXSR1, P2RY1, P3H2, P4HA2, P4HTM, PA2G4, PAAF1, PABIR1, PABPC4, PABPC4L, PACC1,
PACRG, PACS1, PACS2, PACSIN1, PACSIN2, PAFAH1B1, PAFAH1B3, PAFAH2, PAGR1, PAIP1, PAK1, PAK2, PAK4, PALB2, PALLD, PALM2, PALM2AKAP2, PALMD, PAM, PAM16, PAN3, PANK1, PANK1-AS1, PANK4, PANX1

Factor: PIAS1 (protein inhibitor of activated STAT 1)
